ZNF423 (zinc finger protein 423)
Homo sapiens, ChEA3, Enrichr query co-occurrence library

Content: the 300 genes that most often appear with the factor in gene lists submitted for enrichment analysis

Co-occurring genes (296):
PXDN, DDR2, DLEC1, EGR1, GLI2, FGFR1, COL5A1, EBF1, TCF7L2, NR2F1, LRIG1, TNS1, IGFBP5, DPYSL3, HHAT, VCAN, AKAP12, COL1A1, NFIA, PRDM16, SLIT2, PBX1, CDH11, ID4, PLPP3,
BHLHE40, CHD6, DCLK1, PRKG1, BCL11A, MN1, FOS, ZNF521, FBN1, CXCL12, PDGFRA, HOOK2, LPAR1, CXCL10, SLIT1, SERPINB8, ZFHX3, GLI3, PTP4A3, RGMA, DPYSL2, NAV2, ANK2, ZBTB16, ACTA2,
PALLD, TGFBR3, PDGFRB, FN1, MAP1B, NFIB, CCN2, LDB2, NCOA3, MEIS2, CELF2, COL4A1, MYH10, ROBO1, SORCS2, COL1A2, MYLK, ZCCHC24, EDNRB, ZEB2, TIMP3, EFEMP1, PTPRN2, COL4A2, GJA1,
TNS3, CELSR1, FBLN1, CADPS2, NR2F2, MEF2C, PTPRD, CAV1, PKN1, LTBP1, PCDHB16, FYN, CXCR4, SHANK2, SETBP1, ADGRA2, PLPPR3, FOXO1, HTRA1, KIF26B, CACNA1A, AURKB, SORBS1, AHNAK, COL3A1,
NUAK1, OSER1, MAFB, SFRP2, KLF4, COLEC12, ZIC2, FRMD4A, HOOK1, CCND2, GAS7, SOX9, JAM2, MRTFA, BNC2, ID3, NRP1, DCN, SULF1, RUNX1T1, FGFR3, NOTCH3, THBS2, AUTS2, TENM4,
SEMA6A, CACNA2D3, ZNF608, ATP1A2, MGP, ZFPM2, TAGLN, ABCA1, PDK4, PCOLCE, FAT1, DNMT3A, FLRT2, RPS6KA2, THBS1, COL15A1, MLF2, EGR2, COL6A3, NCOR2, SULF2, CREB5, SPARCL1, FBLN2, NFIX,
MMP2, SPARC, GPM6B, NTRK2, ASS1, RELN, ZFHX4, COL18A1, ADAMTS2, ZEB1, PDZRN3, ABCB1, JAG1, MYL9, ADGRL2, PTCH1, CCDC80, KIT, TOX, SFRP1, SGK1, SDC2, NELL2, CYP1B1, VIM,
EPHB1, FXYD6, PRKCA, GASK1B, AXL, DCHS1, AFF3, PTN, TCF7L1, TMEM47, SERPINE2, DDIT4, RBMS3, COL6A1, ITPR1, CFH, KCNMA1, NREP, PRKCB, FZD7, HEY1, NR3C2, DUSP6, NBEA, PRICKLE1,
FOXP1, COL5A2, CPA4, SDK1, CORO2B, COL6A2, GPX3, NOTCH1, SORBS2, CADM1, SERPINF1, CYBRD1, LHFPL6, SMIM29, LRP4, NTM, LUM, EGFR, PRRX1, CACNA1C, MEIS1, SALL2, NES, HMCN1, ACKR3,
AQP1, GABRB3, C1D, ITM2C, SPON1, MATN2, FSTL1, ANK3, FBN2, FAT4, RORA, IGFBP7, FBLN5, GATD3, CDH2, NIBAN1, XYLT1, MFAP4, PCDH18, BACH2, PODXL, IRS2, SVIL, PMEPA1, RGS5,
ZHX2, NCAM1, CHRDL1, EPHA4, TSHZ3, FLNC, PREX1, CDH13, DACH1, JUN, LHFPL3, DACT1, ROBO2, CEBPD, MCC, PDE4D, NRXN1, IRS1, MECOM, THY1, SEMA5A, ADGRD1, SMAD7, BMP7, CUX1,
GPC4, LAMA2, SOX11, SPOCK1, COL14A1, PTPRM, SOX2, CRMP1, CCND1, CLU, ENPP2, IGFBP4, IQGAP2, LPL, LOXL1, IGFBP2, OLFML2A, CDH4, PIK3R1, POLR2D, SYNE3
